Treg-Cell Differentiation
Homo sapiens, Enrichr library Elsevier Pathway Collection

Set type: genes taking part in a curated pathway
Resource: http://www.transgene.ru/disease-pathways/

Genes (58):
- CD40LG (CD40 ligand)
- NFKBIA (NFKB inhibitor alpha)
- IL10 (interleukin 10)
- MALT1 (MALT1 paracaspase)
- MAP2K2 (mitogen-activated protein kinase kinase 2)
- CD3G (CD3 gamma subunit of T-cell receptor complex)
- PTPN6 (protein tyrosine phosphatase non-receptor type 6)
- TRAF6 (TNF receptor associated factor 6)
- ITPR1 (inositol 1,4,5-trisphosphate receptor type 1)
- TRA (T cell receptor alpha locus)
- MAP3K7 (mitogen-activated protein kinase kinase kinase 7)
- MAP2K1 (mitogen-activated protein kinase kinase 1)
- JAK1 (Janus kinase 1)
- GRAP2 (GRB2 related adaptor protein 2)
- PTPRC (protein tyrosine phosphatase receptor type C)
- PLCG1 (phospholipase C gamma 1)
- CD28 (CD28 molecule)
- BCL10 (BCL10 immune signaling adaptor)
- GRB2 (growth factor receptor bound protein 2)
- ICOS (inducible T cell costimulator)
- MAPK9 (mitogen-activated protein kinase 9)
- CD4 (CD4 molecule)
- MAP2K7 (mitogen-activated protein kinase kinase 7)
- MAP3K8 (mitogen-activated protein kinase kinase kinase 8)
- TRB (T cell receptor beta locus)
- MAPK14 (mitogen-activated protein kinase 14)
- CD80 (CD80 molecule)
- FOXP3 (forkhead box P3)
- ZAP70 (zeta chain of T cell receptor associated protein kinase 70)
- IL2 (interleukin 2)
- AKT1 (AKT serine/threonine kinase 1)
- STAT5A (signal transducer and activator of transcription 5A)
- CD86 (CD86 molecule)
- FCER1G (Fc epsilon receptor Ig)
- MAP3K14 (mitogen-activated protein kinase kinase kinase 14)
- TGFBR2 (transforming growth factor beta receptor 2)
- IRF4 (interferon regulatory factor 4)
- LAT (linker for activation of T cells)
- CD3E (CD3 epsilon subunit of T-cell receptor complex)
- CD3D (CD3 delta subunit of T-cell receptor complex)
- PDPK1 (3-phosphoinositide dependent protein kinase 1)
- TGFBR1 (transforming growth factor beta receptor 1)
- IL2RA (interleukin 2 receptor subunit alpha)
- MAPK1 (mitogen-activated protein kinase 1)
- CD247 (CD247 molecule)
- SMAD3 (SMAD family member 3)
- IL2RB (interleukin 2 receptor subunit beta)
- RAF1 (Raf-1 proto-oncogene, serine/threonine kinase)
- TGFB1 (transforming growth factor beta 1)
- FYN (FYN proto-oncogene, Src family tyrosine kinase)
- JAK3 (Janus kinase 3)
- CTLA4 (cytotoxic T-lymphocyte associated protein 4)
- CARD11 (caspase recruitment domain family member 11)
- MAPK3 (mitogen-activated protein kinase 3)
- SOS1 (SOS Ras/Rac guanine nucleotide exchange factor 1)
- PRKCQ (protein kinase C theta)
- IL2RG (interleukin 2 receptor subunit gamma)
- LCK (LCK proto-oncogene, Src family tyrosine kinase)
